# axon arborization

Organism: Homo sapiens
Source: Gene Ontology annotations
Aspect: biological process
Evidence codes: IMP mutant phenotype

The process in which the terminal anatomical structures of an axon are generated and organized into branches of specialised projections, or boutons. An axon is the long process of a neuron that conducts nerve impulses, usually away from the cell body to the terminal branches.

Genes annotated directly (1):
- SSNA1 (SS nuclear autoantigen 1): involved in, IMP PMID:25390646

Identifier: GO:0140060
Parent terms: is a axonogenesis; is a neuron projection arborization
